resistance to chemicals: increased (2-fluoro-DL-phenylalanine)
Saccharomyces cerevisiae S288C, Saccharomyces Genome Database phenotype annotations

Parent terms: is a resistance to chemicals: increased

Genes whose perturbation gives this phenotype (1):
- ARO4 (3-deoxy-7-phosphoheptulonate synthase ARO4): activation, classical genetics, increased resistance to phenylalanine analog OFP relative to wt PMID:1723662
